Compounds and their targets, Probes & Drugs
Organism: Homo sapiens
Each line gives the genes, then the name.

BCHE (biochemical pActivity 7.0); ACHE (biochemical pActivity 7.38) -> PD187065
BCHE (biochemical pActivity 7.05) -> PD218890
BCHE (biochemical pActivity 7.06) -> PD185929
BCHE (biochemical pActivity 7.06) -> PD187254
BCHE (biochemical pActivity 7.13); ACHE (biochemical pActivity 7.62) -> PD187063
BCHE (biochemical pActivity 7.14) -> PD185907
BCHE (biochemical pActivity 7.16); ACHE (biochemical pActivity 6.18); MAPK1 (biochemical pActivity 4.7) -> IPIDACRINE
BCHE (biochemical pActivity 7.24) -> PD185931
BCHE (biochemical pActivity 7.3); ACHE (biochemical pActivity 6.12) -> PD182241
BCHE (biochemical pActivity 7.3); ACHE (biochemical pActivity 9.0) -> PD182810
BCHE (biochemical pActivity 7.32); ACHE (biochemical pActivity 9.52) -> XANTHOSTIGMINE
BCHE (biochemical pActivity 7.38); ACHE (biochemical pActivity 7.04) -> Tacrine-indole hybrid derivative 2
BCHE (biochemical pActivity 7.4); ACHE (biochemical pActivity 6.57) -> PD187529
BCHE (biochemical pActivity 7.44); ACHE (biochemical pActivity 5.18); CACNA1G (cellular pActivity 6.58) -> KYS-05080
BCHE (biochemical pActivity 7.5) -> NSC 620023 (trifluoroacetate salt) 
BCHE (biochemical pActivity 7.68) -> ZINC12613047
BCHE (biochemical pActivity 7.77); ACHE (biochemical pActivity 5.24) -> N,N'-(1',10'-decylene)-bis-(-)-nor-MEP
BCHE (biochemical pActivity 7.86) -> PD185905
BCHE (biochemical pActivity 7.95); ACHE (biochemical pActivity 9.4) -> PD090235
BCHE (biochemical pActivity 7.97); ACHE (biochemical pActivity 9.6); APP (biochemical pActivity 4.35) -> LIPOCRINE
BCHE (biochemical pActivity 8.11); ACHE (biochemical pActivity 11.1) -> PD243833
BCHE (biochemical pActivity 8.11); ACHE (biochemical pActivity 9.4) -> PD080795
BCHE (biochemical pActivity 8.22) -> (-)-Phenethylcymserine
BCHE (biochemical pActivity 8.32); TPR (biochemical pActivity 6.06); ACHE (biochemical pActivity 9.48) -> PD082243
BCHE (biochemical pActivity 8.37) -> PD185903
BCHE (biochemical pActivity 8.38); ACHE (biochemical pActivity 10.07) -> PD090233
BCHE (biochemical pActivity 8.49); ACHE (biochemical pActivity 9.87) -> PD090255
BCHE (biochemical pActivity 8.73); ACHE (biochemical pActivity 9.12) -> PD090259
BCHE (biochemical pActivity 8.92) -> PD185921
BCHE (biochemical pActivity 8.93); ACHE (biochemical pActivity 9.92) -> PD090253
BCHE (biochemical pActivity 9.12) -> PD242966
BCHE (biochemical pActivity 9.36); ACHE (biochemical pActivity 9.79) -> PD090251
BCHE (biochemical pActivity 9.4); ACHE (biochemical pActivity 7.55) -> PD091406
BCHE (biochemical pActivity 9.46) -> PD243337
BCHE (biochemical pActivity 9.96); ACHE (biochemical pActivity 8.29) -> PD090241
BCHE (covalent) -> PD169754
BCHE (covalent; biochemical pActivity 4.27) -> PD169686
BCHE (covalent; biochemical pActivity 4.28) -> PD169759
BCHE (covalent; biochemical pActivity 4.44); ACHE (covalent) -> PD135009
BCHE (covalent; biochemical pActivity 4.95) -> PD169756
